# larval dMP2 Ilp7 neuron

Organism: Drosophila melanogaster
Source: Alliance of Genome Resources curated wild-type expression

Larval dMP2 neuron. These cells develop from the embryonic dMP2 neurons of neuromeres A6-9, which begin to express Ilp7 shortly before larval hatching (Miguel-Aliaga et al., 2008). There are two per segment. All project to the hindgut. These projections have Ilp7 positive swellings associated with circular visceral muscle. Their terminals are also sites of Ilp7 localization.

Genes expressed here (4):
- Abd-B (Abdominal B): (third instar larval stage, immunohistochemistry) PMID:23981656; (embryonic stage, immunohistochemistry) PMID:23981656
- fkh (fork head): (embryonic stage, immunohistochemistry) PMID:23981656
- Ilp7 (Insulin-like peptide 7): (third instar larval stage, RNA in situ) PMID:18336071; (third instar larval stage, in situ reporter) PMID:23981656; 7 more
- odd (odd skipped): (embryonic stage, immunohistochemistry) PMID:23981656

Further genes annotated to more specific terms (2):
abd-A, HGTX

Identifier: FBbt:00100534
Synonyms: embryonic/larval posterior Ilp7 neuron
Parent terms: is a dMP2 neuron; is a abdominal neuron; is a embryonic/larval Ilp7 neuron; is a larval gut-innervating neuron; is a larval CNS neuron
Child terms with annotated genes: dMP2 Ilp7 neuron of abdominal segment 6 (4); dMP2 Ilp7 neuron of abdominal segment 7 (2); dMP2 Ilp7 neuron of abdominal segment 8 (2); dMP2 Ilp7 neuron of abdominal segment 9 (2)
